papillary thyroid carcinoma
Caenorhabditis elegans, Alliance of Genome Resources disease annotations

A differentiated thyroid gland carcinoma that is characterized by the small mushroom shape of the tumor which has a stem attached to the epithelial layer and arises from the follicular cells of the thyroid gland.

Identifier: DOID:3969
Synonyms: familial nonmedullary thyroid cancer; nonmedullary thyroid carcinoma; NONMEDULLARY THYROID CARCINOMA, PAPILLARY; PACT; papillary carcinoma of the thyroid gland; papillary carcinoma of thyroid
Parent terms: is a differentiated high-grade thyroid carcinoma; is a papillary adenocarcinoma
Evidence codes: IEA electronic annotation

Associated genes (39):
- atm-1 (Serine/threonine-protein kinase ATM): implicated via orthology, IEA based on ATM (Hsa)
- bet-1 (Bromodomain-containing protein bet-1): marker via orthology, IEA based on BRD4 (Hsa)
- cec-1 (Chromo domain-containing protein cec-1): marker via orthology, IEA based on CBX7 (Hsa)
- ceh-24 (Homeobox protein ceh-24): implicated via orthology, IEA based on NKX2-1 (Hsa)
- ctl-1 (Catalase-2): marker via orthology, IEA based on CAT (Hsa)
- ctl-2 (Peroxisomal catalase 1): marker via orthology, IEA based on CAT (Hsa)
- ctl-3 (Catalase): marker via orthology, IEA based on CAT (Hsa)
- cyd-1 (G1/S-specific cyclin-D): marker via orthology, IEA based on CCND1 (Hsa)
- F13H8.2 (Small-subunit processome Utp12 domain-containing protein): implicated via orthology, IEA based on WDR3 (Hsa)
- F53A10.2 (Rap-GAP domain-containing protein): marker via orthology, IEA based on RAP1GAP (Hsa)
- fkh-6 (Forkhead transcription factor fkh-6): implicated via orthology, IEA based on FOXE1 (Hsa)
- hmp-2 (Armadillo/beta-catenin-like repeat protein;Beta-catenin-like protein hmp-2): marker via orthology, IEA based on CTNNB1 (Hsa)
- let-60 (Ras protein let-60): implicated via orthology, IEA based on HRAS (Hsa), NRAS (Hsa)
- lev-11 (Levamisole resistant protein 11;Tropomyosin;Tropomyosin isoforms a/b/d/f;Tropomyosin isoforms c/e): marker via orthology, IEA based on TPM3 (Hsa)
- lin-45 (Raf homolog serine/threonine-protein kinase): implicated via orthology, IEA based on BRAF (Hsa); IEA based on BRAF (Hsa), Braf (Mmu), Braf (Rno)
- nhr-116 (Nuclear receptor): marker via orthology, IEA based on RXRG (Hsa)
- nhr-129 (Nuclear Hormone Receptor family): marker via orthology, IEA based on RXRG (Hsa)
- nhr-136 (Nuclear hormone receptor family member nhr-136;Nuclear receptor domain-containing protein): marker via orthology, IEA based on RXRG (Hsa)
- nhr-141 (Nuclear Hormone Receptor family): marker via orthology, IEA based on RXRG (Hsa)
- nhr-147 (Nuclear Hormone Receptor family): marker via orthology, IEA based on RXRG (Hsa)
- nhr-148 (Nuclear Hormone Receptor family): marker via orthology, IEA based on RXRG (Hsa)
- nhr-149 (NR LBD domain-containing protein;Nuclear Hormone Receptor family): marker via orthology, IEA based on RXRG (Hsa)
- nhr-152 (Nuclear Hormone Receptor family): marker via orthology, IEA based on RXRG (Hsa)
- nhr-154 (Nuclear hormone receptor family member nhr-154): marker via orthology, IEA based on RXRG (Hsa)
- nhr-168 (Nuclear Hormone Receptor family): marker via orthology, IEA based on RXRG (Hsa)
- nhr-173 (Nuclear receptor): marker via orthology, IEA based on RXRG (Hsa)
- nhr-206 (Nuclear receptor): marker via orthology, IEA based on RXRG (Hsa)
- nhr-207 (Nuclear receptor): marker via orthology, IEA based on RXRG (Hsa)
- nhr-208 (Nuclear Hormone Receptor family): marker via orthology, IEA based on RXRG (Hsa)
- nhr-209 (Nuclear hormone receptor family member nhr-209): marker via orthology, IEA based on RXRG (Hsa)
- nhr-221 (Nuclear Hormone Receptor family): marker via orthology, IEA based on RXRG (Hsa)
- nhr-36 (Nuclear hormone receptor E75): marker via orthology, IEA based on RXRG (Hsa)
- nhr-60 (Nuclear hormone receptor family member nhr-60): marker via orthology, IEA based on RXRG (Hsa)
- nhr-93 (Nuclear Hormone Receptor family): marker via orthology, IEA based on RXRG (Hsa)
- pop-1 (Protein pop-1): marker via orthology, IEA based on LEF1 (Hsa)
- rnt-1 (Runt-related transcription factor rnt-1): marker via orthology, IEA based on RUNX3 (Hsa)
- rrsr-1 (Ribosome biogenesis regulatory protein homolog): implicated via orthology, IEA based on RRS1 (Sce)
- set-16 (PHD-type domain-containing protein): implicated via orthology, IEA based on KMT2D (Hsa)
- srgp-1 (Rho-GAP domain-containing protein): implicated via orthology, IEA based on SRGAP1 (Hsa)
